Organism: Homo sapiens
Source: Harmonizome dataset Pathway Commons Protein-Protein Interactions
Set type: interacting protein
Association: protein-protein associations from low-throughput or high-throughput protein-protein interaction data
Measurement: association by data aggregation

Genes (14):
BTK CHUK IKBKB IKBKG IRAK1 IRAK2 IRAK3 IRAK4 MYD88 SIGIRR SOCS1 TIRAP TLR2 TRAP1

Set: TLR6
toll-like receptor 6. The protein encoded by this gene is a member of the Toll-like receptor (TLR) family which plays a fundamental role in pathogen recognition and activation of innate immunity. TLRs are highly conserved from Drosophila to humans and share structural and functional similarities. They recognize pathogen-associated molecular patterns (PAMPs) that are expressed on infectious agents, and mediate the production of cytokines necessary for the development of effective immunity. The various TLRs exhibit different patterns of expression. This receptor functionally interacts with toll-like receptor 2 to mediate cellular response to bacterial lipoproteins. A Ser249Pro polymorphism in the extracellular domain of the encoded protein may be associated with an increased of asthma is some populations.[provided by RefSeq, Jan 2011] (NCBI Entrez Gene Database, 10333)
Link: http://www.ncbi.nlm.nih.gov/gene/10333
